camera-type eye photoreceptor cell differentiation
Danio rerio, ZFIN single-gene phenotypes, by affected structure or process

The process in which a relatively unspecialized cell acquires the specialized features of a photoreceptor cell in a camera-type eye.

Identifier: GO:0060219
Parent terms: is a eye photoreceptor cell differentiation; part of neural retina development; part of retina morphogenesis in camera-type eye
Child terms with annotated genes: retinal cone cell differentiation (9); camera-type eye photoreceptor cell fate commitment (1); retinal rod cell differentiation (8)
Aspect: biological process

Genes whose perturbation gives this phenotype (9):
- id2a (inhibitor of DNA binding 2a): (disrupted) WT + MO1-id2a ZDB-PUB-101018-26; (disrupted) WT + MO1-id2a ZDB-PUB-120928-17
- irx7 (iroquois homeobox 7): (disrupted) AB + MO3-irx7 ZDB-PUB-120430-19
- prkci (protein kinase C, iota): (decreased occurrence) AB/EKW + MO1-prkci ZDB-PUB-140822-1
- pard3ab (par-3 family cell polarity regulator alpha, b): (decreased occurrence) AB/EKW + MO1-pard3ab ZDB-PUB-140822-1
- dnmt3bb.2 (DNA methyltransferase 3 beta, tandem duplicate b.2): (disrupted) WT + MO1-dnmt3bb.2 ZDB-PUB-091215-18
- dnmt1 (DNA methyltransferase 1): (disrupted) WT + MO4-dnmt1 ZDB-PUB-091215-18
- rab11fip4a (RAB11 family interacting protein 4 (class II) a): (disrupted) WT + MO1-rab11fip4a ZDB-PUB-060210-4
- atxn7 (ataxin 7): (disrupted) AB + MO1-atxn7 ZDB-PUB-181118-11
- egr1 (early growth response 1): (delayed) AB + MO6-egr1 ZDB-PUB-130222-28

Further genes annotated to more specific terms (14):
- rx1 (retinal homeobox gene 1)
- chd7 (chromodomain helicase DNA binding protein 7)
- hes4 (hes family bHLH transcription factor 4)
- nr2e3 (nuclear receptor subfamily 2, group E, member 3)
- ift70 (intraflagellar transport 70)
- insm1a (INSM transcriptional repressor 1a)
- cplx4a (complexin 4a)
- rpgrip1 (RPGR interacting protein 1)
- nek2 (NIMA-related kinase 2)
- hmx1 (H6 family homeobox 1)
- alcama (activated leukocyte cell adhesion molecule a)
- rp2 (RP2 activator of ARL3 GTPase)
- rpgrb (retinitis pigmentosa GTPase regulator b)
- ahi1 (Abelson helper integration site 1)
